mitochondrial trifunctional protein deficiency
Danio rerio, Alliance of Genome Resources disease annotations

A lipid metabolism disorder characterized by abnormal fatty acid oxidation resulting a wide range of clinical manifestations from several neonatal symptoms including cardiomyopathy, hypoglycemia, metabolic acidosis, skeletal myopathy and neuropathy, liver disease and death to a more mild phenotype including peripheral polyneuropathy, episodic rhabdomyolysis and pigmentary retinopathy.

Identifier: DOID:0111277
Synonyms: MTPD; TFPD; TFP deficiency; trifunctional protein deficiency
Parent terms: is a autosomal recessive disease; is a lipid metabolism disorder
Child terms with annotated genes: mitochondrial trifunctional protein deficiency 2 (1); mitochondrial trifunctional protein deficiency 1 (2)
Evidence codes: IEA electronic annotation

Associated genes (1):
- hadhb (hydroxyacyl-CoA dehydrogenase trifunctional multienzyme complex subunit beta): implicated via orthology, IEA based on Mtpβ (Dme)

Further genes annotated to more specific terms (2):
- hadhaa (hydroxyacyl-CoA dehydrogenase trifunctional multienzyme complex subunit alpha a)
- hadhab (hydroxyacyl-CoA dehydrogenase trifunctional multienzyme complex subunit alpha b)
